GO term: negative regulation of vascular associated smooth muscle cell differentiation
Species: Sus scrofa
Database: Gene Ontology annotations
Description: Any process that stops, prevents or reduces the frequency, rate or extent of vascular smooth muscle cell differentiation.
Identifier: GO:1905064
Synonyms: down regulation of vascular associated smooth muscle cell differentiation; down regulation of vascular smooth muscle cell differentiation; down regulation of VSMC differentiation; down-regulation of vascular associated smooth muscle cell differentiation; down-regulation of vascular smooth muscle cell differentiation; down-regulation of VSMC differentiation
Parent terms: is a negative regulation of smooth muscle cell differentiation; is a regulation of vascular associated smooth muscle cell differentiation
Regulates: negatively regulates vascular associated smooth muscle cell differentiation
Aspect: biological process
Evidence codes: IEA electronic annotation

Genes annotated directly: involved in, IEA (5):
- PDGFB (platelet derived growth factor subunit B)
- NFATC2 (nuclear factor of activated T cells 2)
- NFATC3 (nuclear factor of activated T cells 3)
- NFATC1 (nuclear factor of activated T cells 1)
- DNMT1 (DNA methyltransferase 1)
